# monoatomic ion gated channel activity

Organism: Homo sapiens
Source: Harmonizome dataset GO Molecular Function Annotations 2023
Set type: molecular function
Association: gene-molecular function associations from curated gene annotations
Measurement: association by literature curation

Catalysis of the transmembrane transfer of a solute by a channel that opens in response to a specific ion stimulus. (Gene Ontology, GO_0022839)

Genes (41):
- KCNK15 (potassium two pore domain channel subfamily K member 15)
- PKD2 (polycystin 2, transient receptor potential cation channel)
- TMC6 (transmembrane channel like 6)
- TMC3 (transmembrane channel like 3)
- TMEM63B (transmembrane protein 63B)
- CHRNB1 (cholinergic receptor nicotinic beta 1 subunit)
- ANO10 (anoctamin 10)
- TRPM5 (transient receptor potential cation channel subfamily M member 5)
- CHRNA3 (cholinergic receptor nicotinic alpha 3 subunit)
- KCNT2 (potassium sodium-activated channel subfamily T member 2)
- KCNT1 (potassium sodium-activated channel subfamily T member 1)
- KCNA3 (potassium voltage-gated channel subfamily A member 3)
- TRPM4 (transient receptor potential cation channel subfamily M member 4)
- PIEZO2 (piezo type mechanosensitive ion channel component 2)
- CALHM3 (calcium homeostasis modulator 3)
- TMC5 (transmembrane channel like 5)
- PIEZO1 (piezo type mechanosensitive ion channel component 1 (Er blood group))
- TMC1 (transmembrane channel like 1)
- CNGB1 (cyclic nucleotide gated channel subunit beta 1)
- TMEM63C (transmembrane protein 63C)
- CHRNB2 (cholinergic receptor nicotinic beta 2 subunit)
- PKD2L1 (polycystin 2 like 1, transient receptor potential cation channel)
- ANO6 (anoctamin 6)
- ZACN (zinc activated ion channel)
- GABRB1 (gamma-aminobutyric acid type A receptor subunit beta1)
- CACNA1H (calcium voltage-gated channel subunit alpha1 H)
- CNGA3 (cyclic nucleotide gated channel subunit alpha 3)
- TMC2 (transmembrane channel like 2)
- CALHM1 (calcium homeostasis modulator 1)
- CHRNA5 (cholinergic receptor nicotinic alpha 5 subunit)
- TMC8 (transmembrane channel like 8)
- ANO1 (anoctamin 1)
- P2RX2 (purinergic receptor P2X 2)
- CHRNA4 (cholinergic receptor nicotinic alpha 4 subunit)
- TMEM63A (transmembrane protein 63A)
- PACC1 (proton activated chloride channel 1)
- TMC7 (transmembrane channel like 7)
- TMC4 (transmembrane channel like 4)
- CHRNB4 (cholinergic receptor nicotinic beta 4 subunit)
- ANXA6 (annexin A6)
- GRIN1 (glutamate ionotropic receptor NMDA type subunit 1)

Link: http://amigo.geneontology.org/amigo/term/GO:0022839
